Parabrachial nucleus, medial division, medial medial part
Mus musculus (genes given as human orthologs), Harmonizome dataset Allen Brain Atlas Adult Mouse Brain Tissue Gene Expression Profiles

Set type: tissue
Association: gene-tissue associations by differential expression of gene across tissues
Measurement: gene expression by in situ hybridization

High expression (321):
FEN1, MAOA, EPB41L4A, TRIM36, SCGB3A1, SLC6A2, STBD1, FIGNL1, PPEF1, SMAD9, PCGF5, UPP2, S100A9, METTL16, HEATR5A, SPACA3, RAC3, S100A13, CBFB, CEP15, PHF1, CREBRF, PLPP4, SCRT2, PPP2R2D,
UBE2U, USP34, PRR14L, NQO2, AMIGO3, ATXN10, OVGP1, IL12A, CLDN23, ITGA8, TECTA, CYSRT1, PTOV1, MNX1, KLHL38, DBH, RARS1, ASPSCR1, UGT1A6, SYTL1, KCNJ1, CRYGN, H2BW2, SPX, SEC23A,
LARP4, FBXL2, RPS18, HCFC1R1, CERS1, PLXNA1, USP14, NICN1, DNTTIP1, MRPL41, KLF14, PIM2, IRX4, IL2RA, LRRC24, RPGRIP1L, ACADL, TTC23L, ABT1, RWDD1, LILRB4, TSPAN12, ALG10, DOCK11, EIF1AX,
FTO, IFIT2, RPS4Y1, TRIM23, LPCAT2, LRSAM1, SLC29A2, GNPNAT1, MTO1, C6orf163, MMP13, RLIM, TNKS, AKR1C3, TMCO6, ZCCHC2, CDV3, TENT4A, CLEC12B, ARRB2, ETF1, MIEN1, SCG5, RNF113A, IDI1,
NME2, SPSB2, CACYBP, TMEM117, CAND1, FAABTP, IFTAP, BTBD2, DRAP1, IGSF5, RPA2, PDCL3, PAPSS1, REG3A, G3BP2, MRPL33, NMNAT1, USP9X, PANX1, DPM2, SEM1, TUFT1, MCAM, EYA3, CFL2,
PIEZO2, HPSE, C5orf15, LHFPL1, EDEM3, LIPF, CLK3, PLS1, RAB33B, RRAGA, PEG3, MYO1E, TRIM38, AKTIP, SLC9B2, PRKAR2A, PMM1, ENPP4, SLC9D1, SIX6, METTL4, JAG2, CLCA4, SIMC1, SCML4,
FANCM, NFATC2, GSDME, TMEM86B, NSD2, MYBPHL, SALL1, ZNF274, NGFR, RBM17, CFAP410, RPL13A, FGD1, SP1, FYTTD1, LOC101928991, C8orf82, LTF, RGS17, SERF2, KCNK18, CETN2, EDN1, PCBD1, SQLE,
APLN, OSGIN2, MAPT, TMX3, TMEM8B, COXFA4L2, CXXC4, DTWD2, DCAF15, EEF1E1, EHD4, KDM6B, PTP4A2, SLC35E3, AGAP1, NDUFC1, MSANTD1, ANKK1, HCRTR1, WDFY2, EEA1, CENPC, NAGLU, BCHE, AMN1,
GZMH, PCDH10, PLAA, SEPTIN2, DTX3L, PARD3B, SLC22A17, SHISA5, NAP1L5, OSTF1, MPLKIP, C5orf63, SRP14, ALKBH6, SCAMP1, NUB1, LARP4B, MARF1, C8orf58, DNAI2, FDX1, PCYT1A, E4F1, PRKAR1A, RPAIN,
NPLOC4, POLR2M, PPP3CC, RCAN3, TXNL4A, NEK7, PAIP2, EIF4E2, RNF34, TMEM151B, OVOS2P, HSDL1, MRE11, NT5C1A, THSD7B, TGFBR2, SEPHS2, ADNP, FGFR1, FCHSD1, FKBP11, RPS20, TSPAN6, CACNA1B, PGM1,
ETFBKMT, HAT1, TYSND1, WTAP, AIDA, GAL, PRKN, NSG1, LLGL1, CCT4, STOX2, CFAP57, SCO1, HINT3, SMARCAL1, SS18L2, ALG5, AHCYL2, TMEM132C, PLIN3, CALCB, TIMM9, RBMS3, ARHGAP15, LENG1,
ZNF471, CFAP43, CTCF, TSEN15, DDC, IHH, SLC37A4, HNF4G, CPNE3, SOX9, SCRIB, GPI, UBR1, RHBDD3, PRDX1, CCDC177, TIMP2, NDUFAF7, SAFB2, NUBP1, USP6NL, DTL, TMIGD1, KLK14, FCHSD2,
LIMS1, SREBF2, STC2, EXOC2, LRRC58, ADIPOR1, PRICKLE3, VEGFD, DCUN1D5, SLC7A7, BEAN1, CUL4A, CYGB, RGS13, P2RY13, GPR39, FNDC3A, SPATA33, TMEM102, S100A8, PPARGC1A

Low expression (250):
TNFAIP2, STMND1, IL34, REG3G, CD320, RFC4, CFB, ACOT8, NEMP1, KDM8, CNGA1, BNIP2, MPZL2, CXCL13, KCNH6, CINP, COL19A1, SLC35D4, FJX1, MED7, SPIC, RHOBTB2, TAS2R40, PKN2, SMYD1,
GMNC, MYOM3, TIMM22, UQCRQ, CLDN19, BSPRY, TICAM1, C1QTNF9B, CHST9, RMND1, TOR4A, COL22A1, AP4M1, HLF, CLDN6, POU4F3, GNGT1, SLC14A2, SH3YL1, ASB6, SLC44A3, WDR36, TWF2, ZDHHC23, VKORC1,
SCUBE3, NDST1, PLEK2, HIVEP2, SEC63, SPMIP5, MBL2, CLEC4G, UQCC6, ISX, HK3, CNOT8, OR1L6, INMT, HOXA7, AP5M1, ZNF613, SVBP, LLGL2, LPAR5, RNF167, TNFSF18, WIPF1, PHF7, TMEM248,
NAA20, CRP, ZNF616, MTARC2, DENND10, ZDHHC5, SH3BP5, ANGPT2, GCAT, PRSS45P, GIN1, TAAR6, GPATCH8, RNF2, CRABP2, ZNF346, SLC66A1, IGFBP6, FBXO8, EXO5, CASP7, SHMT1, ALX1, BPIFB4, SENP3,
SLC47A1, IL2RB, ATP2B3, MPZL3, TAF7L, ARX, WBP2NL, BHLHE40, KLHL3, C9orf40, H4C16, DPT, CRIP1, DLGAP1, ILF2, PARP9, UGT2B10, WDR86, DEFB116, ZSCAN20, PTPN7, NXPH2, LMO7, PIERCE2, CRYZ,
TCL1A, LYG1, MCM6, GPX8, RNF185, CTNND1, CIMAP1C, COLEC12, MFSD2B, RBBP8, MPG, TMEM258, ISLR2, GEMIN4, COA8, SLC6A6, ANKRD34A, DMBT1, UCHL5, FMO1, CEP112, ZNF786, HACD4, VPS16, SLC25A32,
ALG9, TMEM89, AP5B1, POMK, TRIB3, TMEM38A, RNF40, RGCC, SLFN5, PKP4, LRR1, ZNF623, C11orf24, ZC3H12B, DNAJB11, NARS2, TKTL2, MAML3, SPMAP2L, FCGR2B, ZNF865, MKLN1, OR11L1, TMEM185B, GPR15,
RNPS1, CST11, SLC44A4, IFT56, DCTPP1, TENT5D, EIF4EBP3, ACVR1C, ZNF565, LAG3, SPATA20, GPAT2, GASK1B, FGFBP3, OTUD6A, UNG, PEX11A, XRCC4, FAM162B, MRPS31, ARSK, ABI1, HAO2, FRZB, GPR33,
PSMB8, DNASE2, SENP1, PLPP2, PCK1, DIO2, TRPC7, TERB1, METTL22, TIMP1, RYR1, IGSF21, SYT5, LRRC40, DUOXA1, CYYR1, GOLPH3L, LIN9, TEX28, SNTA1, JUND, TMEM119, C2, ITM2B, FLI1,
XIRP1, CDK11A, VANGL1, STOM, ZNF12, CRY2, UNK, ADCY4, PLSCR1, A4GALT, SNED1, ANXA13, RAD51AP1, TLR6, IL18, UCMA, ERN2, ARPP21, RNASE2, MMP14, DERL2, TMED6, TIPE1, FLVCR1, PRSS41
